microRNA set: ZKSCAN5
Species: Homo sapiens
Database: miEAA, miRTarBase mature

microRNAs (9):
hsa-miR-3616-5p, hsa-miR-573, hsa-miR-3148, hsa-miR-4635, hsa-miR-6124, hsa-miR-382-5p, hsa-miR-155-5p, hsa-miR-875-3p, hsa-miR-4670-3p
